# PPP1R37

Organism: Homo sapiens
Source: miEAA, NPInter mature

microRNAs (44):
hsa-miR-103a-2-5p, hsa-miR-125a-3p, hsa-miR-125b-1-3p, hsa-miR-125b-5p, hsa-miR-137-3p, hsa-miR-186-3p, hsa-miR-18a-3p, hsa-miR-18b-5p, hsa-miR-219a-5p, hsa-miR-25-3p, hsa-miR-296-3p, hsa-miR-302a-3p, hsa-miR-302b-3p, hsa-miR-302d-3p, hsa-miR-302e, hsa-miR-3184-3p, hsa-miR-32-3p, hsa-miR-320b, hsa-miR-320c, hsa-miR-320d, hsa-miR-339-5p, hsa-miR-363-3p, hsa-miR-363-5p, hsa-miR-367-3p, hsa-miR-372-3p,
hsa-miR-373-3p, hsa-miR-376b-3p, hsa-miR-423-5p, hsa-miR-4319, hsa-miR-4429, hsa-miR-4735-5p, hsa-miR-503-3p, hsa-miR-520a-5p, hsa-miR-520b-3p, hsa-miR-520c-3p, hsa-miR-520d-5p, hsa-miR-520e-3p, hsa-miR-520f-3p, hsa-miR-532-3p, hsa-miR-590-3p, hsa-miR-760, hsa-miR-874-3p, hsa-miR-92a-1-5p, hsa-miR-92b-3p
